Organism: Mus musculus
Source: Alliance of Genome Resources curated wild-type expression (part 1 of 2)
Aspect: anatomical structure
Further genes annotated only to more specific terms: 6782

Genes expressed here (976):
- 4930422N03Rik: (TS19, RT-PCR) PMID:22844512; (TS19, RNA in situ); 1 more
- 4930504B08Rik: (TS19, RT-PCR) PMID:22844512
- 4930563E18Rik: (TS19, RT-PCR) PMID:19864314; (TS19, RNA in situ) PMID:19864314
- 4933405L10Rik: (TS28, RT-PCR) PMID:15537664
- 5430410E06Rik: (TS19, RT-PCR) PMID:22844512
- Aar2: (TS19, RNA in situ) PMID:11044607
- Aard: (TS22, RNA in situ) PMID:14550793; (TS20, RT-PCR) PMID:22496664; 2 more
- Aatf (apoptosis antagonizing transcription factor): (TS22, RNA in situ) PMID:14681479
- Abcc4: (TS22, RNA in situ) PMID:14681479
- Abcc5: (TS22, RNA in situ) PMID:14681479
- Abcf2 (ATP-binding cassette, sub-family F member 2): (TS22, RNA in situ) PMID:14681479
- Abcg1: (TS22, RNA in situ) PMID:14681479
- Abcg4: (TS22, RNA in situ) PMID:14681479
- Acaa1a: (TS22, RNA in situ) PMID:14681479
- Acaa2: (TS22, RNA in situ) PMID:14681479
- Acad9: (TS22, RNA in situ) PMID:14681479
- Acadm: (TS22, RNA in situ) PMID:14681479
- Acadvl: (TS22, RNA in situ) PMID:14681479
- Acd: (TS28, RT-PCR) PMID:15537664
- Acly: (TS22, RNA in situ) PMID:14681479
- Aco1: (TS22, RNA in situ) PMID:14681479
- Aco2: (TS22, RNA in situ) PMID:14681479
- Acox1 (acyl-Coenzyme A oxidase 1, palmitoyl): (TS22, RNA in situ) PMID:14681479
- Acp1: (TS22, RNA in situ) PMID:14681479
- Acsbg1: (TS22, RNA in situ) PMID:14681479
- Acsl1: (TS22, RNA in situ) PMID:14681479
- Acss1: (TS22, RNA in situ) PMID:14681479
- Acss2: (TS22, RNA in situ) PMID:14681479
- Actc1: (TS22, RNA in situ) PMID:14681479
- Actr10 (ARP10 actin-related protein 10): (TS22, RNA in situ) PMID:14681479
- Acvr1: (TS20, RNA in situ) PMID:7577669
- Acvr1b: (TS20, RNA in situ) PMID:7577669
- Acvr2b: (TS21, RNA in situ) PMID:7821227
- Adam8 (a disintegrin and metallopeptidase domain 8): (TS19, RNA in situ) PMID:15580619
- Adamts16: (TS19, RNA in situ) PMID:31748609; (TS20, RNA in situ) PMID:31748609
- Adamts19: (TS19, RNA in situ) PMID:14550793; (TS22, RNA in situ) PMID:14550793
- Adamts5: (TS22, RNA in situ) PMID:14681479
- Adamts9: (TS22, RNA in situ) PMID:15939373; (TS21, RNA in situ) PMID:15939373
- Adar: (TS22, RNA in situ) PMID:14681479
- Adcy3: (TS22, RNA in situ) PMID:14681479
- Adcy4: (TS22, RNA in situ) PMID:14681479
- Adcy7: (TS22, RNA in situ) PMID:14681479
- Adcy9: (TS22, RNA in situ) PMID:14681479
- Adh1: (TS22, RNA in situ) PMID:14681479
- Adhfe1: (TS22, RNA in situ) PMID:14681479
- Adss2: (TS22, RNA in situ) PMID:14681479
- Afdn: (TS19, RNA in situ) PMID:11044607
- Aff4: (TS22, RNA in situ) PMID:14681479
- Agrp: (TS28, RT-PCR) PMID:15537664
- Agtr2: (TS22, RT-PCR) PMID:24288149
- Aicda: (TS19, RT-PCR) PMID:15448152
- Ak2: (TS22, RNA in situ) PMID:14681479
- Ak4: (TS22, RNA in situ) PMID:14681479
- Akap8: (TS22, RNA in situ) PMID:14681479
- Aldh1a1: (TS19, immunohistochemistry) PMID:32494737; (TS22, RNA in situ) PMID:14681479; 2 more
- Aldh1a2: (TS19, immunohistochemistry) PMID:32494737; (TS22, RNA in situ) PMID:14681479
- Aldh1l1 (aldehyde dehydrogenase 1 family, member L1): (TS22, RNA in situ) PMID:14681479
- Aldh2: (TS22, RNA in situ) PMID:14681479
- Aldh7a1: (TS22, RNA in situ) PMID:14681479
- Aldoa: (TS22, RNA in situ) PMID:14681479
- Alg3: (TS22, RNA in situ) PMID:14681479
- Alpl (alkaline phosphatase, liver/bone/kidney): (TS20, RT-PCR) PMID:8817450; (TS19, RT-PCR) PMID:8817450; 1 more
- Amer1: (TS20, RNA in situ) PMID:20503382
- Amh: (TS19, RT-PCR) PMID:7958412; (TS19, RT-PCR) PMID:9879712; 13 more
- Amhr2: (TS19, RNA in situ) PMID:18391535
- Anks1b: (TS19, RT-PCR) PMID:41255714
- Anp32a: (TS22, RNA in situ) PMID:14681479
- Anxa11: (TS20, RNA in situ) PMID:16127703; (TS19, RNA in situ) PMID:16127703; 1 more
- Ap2b1: (TS22, RNA in situ) PMID:14681479
- Ap2m1: (TS22, RNA in situ) PMID:14681479
- Apba2: (TS22, RNA in situ) PMID:14681479
- Apbb1: (TS22, RNA in situ) PMID:14681479
- Apobec3: (TS22, RNA in situ) PMID:14681479
- App: (TS22, RNA in situ) PMID:14681479
- Arf3: (TS22, RNA in situ) PMID:14681479
- Arl13b: (TS19, immunohistochemistry) PMID:25224227
- Armcx2: (TS19, RT-PCR) PMID:15759267
- Art4: (TS22, RNA in situ) PMID:14681479
- Arx: (TS22, RNA in situ) PMID:14681479; (TS22, RNA in situ) PMID:17953485
- Asah1: (TS22, RNA in situ) PMID:14681479
- Asb4: (TS22, RNA in situ) PMID:14681479
- Asl: (TS22, RNA in situ) PMID:14681479
- Aspa (aspartoacylase): (TS22, RNA in situ) PMID:14681479
- Ass1: (TS22, RNA in situ) PMID:14681479
- Atf7ip2: (TS19, RT-PCR) PMID:17431699; (TS19, RT-PCR) PMID:16850184
- Atm: (TS22, RNA in situ) PMID:14681479
- Atp1a1: (TS22, RNA in situ) PMID:14681479
- Atp1a2: (TS22, RNA in situ) PMID:14681479
- Atp1b1: (TS22, RNA in situ) PMID:14681479
- Atp5f1a: (TS22, RNA in situ) PMID:14681479
- Atp5f1c: (TS22, RNA in situ) PMID:14681479
- Atp5f1d: (TS22, RNA in situ) PMID:14681479
- Atp5mc3: (TS22, RNA in situ) PMID:14681479
- Atp5mf: (TS22, RNA in situ) PMID:14681479
- Atp5mg (ATP synthase membrane subunit g): (TS22, RNA in situ) PMID:14681479
- Atp6v0c: (TS22, RNA in situ) PMID:14681479
- Atp6v0d1: (TS28, RT-PCR) PMID:15537664
- Atp6v1b1: (TS22, RNA in situ) PMID:14681479
- Atp6v1b2: (TS22, RNA in situ) PMID:14681479
- Atp6v1e1 (ATPase, H+ transporting, lysosomal V1 subunit E1): (TS22, RNA in situ) PMID:14681479
- Atp6v1h: (TS22, RNA in situ) PMID:14681479
- Atp8a1: (TS22, RNA in situ) PMID:14681479
- Atrx: (TS19, RNA in situ) PMID:21672208
- Aurkaip1: (TS22, RNA in situ) PMID:14681479
- Auts2: (TS22, RNA in situ) PMID:14681479
- Axin2: (TS19, RT-PCR) PMID:21654186
- B230337E12Rik: (TS19, RT-PCR) PMID:22844512
- B3gat2: (TS22, RNA in situ) PMID:14681479
- B3gnt7: (TS22, RNA in situ) PMID:14681479
- Bace2: (TS19, RT-PCR) PMID:22844512; (TS22, RNA in situ) PMID:14681479
- Bcan (brevican): (TS22, RNA in situ) PMID:14681479; (TS22, RNA in situ) PMID:17953485
- Bcat2: (TS22, RNA in situ) PMID:14681479
- Bdh1 (3-hydroxybutyrate dehydrogenase, type 1): (TS22, RNA in situ) PMID:14681479
- Bmi1: (TS22, RNA in situ) PMID:14681479
- Bmp2: (TS19, RT-PCR) PMID:21084449; (TS19, RT-PCR) PMID:21654186; 2 more
- Bmp4: (TS22, RNA in situ) PMID:14681479
- Bmpr1a: (TS20, RNA in situ) PMID:7750489; (TS19, RT-PCR) PMID:21084449
- Bmpr2 (bone morphogenetic protein receptor type 2): (TS19, RT-PCR) PMID:21084449
- Bmx: (TS27, RT-PCR) PMID:9373244
- Bnip3l: (TS22, RNA in situ) PMID:14681479
- Brpf1: (TS19, RNA in situ) PMID:11044607
- Brwd1: (TS22, RNA in situ) PMID:14681479
- Bsg: (TS19, RT-PCR) PMID:12815621
- Btf3l4: (TS22, RNA in situ) PMID:14681479
- Bub1: (TS22, RNA in situ) PMID:14681479
- C1galt1: (TS22, RNA in situ) PMID:14681479
- Ca12 (carbonic anhydrase 12): (TS22, RNA in situ) PMID:14681479
- Ca2: (TS22, RNA in situ) PMID:14681479
- Calm1: (TS22, RNA in situ) PMID:14681479
- Calm2: (TS22, RNA in situ) PMID:14681479
- Camkmt: (TS19, RT-PCR) PMID:22844512
- Cars1: (TS22, RNA in situ) PMID:14681479
- Casp3: (TS19, immunohistochemistry) PMID:35119382
- Cbln1: (TS22, RNA in situ) PMID:14550793
- Cbln4: (TS20, RT-PCR) PMID:22496664
- Cbx3: (TS19, RNA in situ) PMID:11044607
- Ccdc182 (coiled-coil domain containing 182): (TS19, RNA in situ) PMID:19301398; (TS19, RT-PCR) PMID:19301398
- Ccn1: (TS22, RNA in situ) PMID:14681479
- Ccnd2: (TS22, RNA in situ) PMID:14681479
- Ccnd3: (TS19, RNA in situ) PMID:11044607
- Ccnl2: (TS22, RNA in situ) PMID:14681479
- Cct8: (TS19, RNA in situ) PMID:11044607
- Cd2ap: (TS19, immunohistochemistry) PMID:18177421
- Cd81: (TS22, RNA in situ) PMID:14681479
- Cdca5: (TS22, RNA in situ) PMID:14681479
- Cdca7: (TS22, RNA in situ) PMID:14681479
- Cdh11: (TS22, RNA in situ) PMID:11044607; (TS22, RNA in situ) PMID:14681479
- Cdh16: (TS22, RNA in situ) PMID:11044607
- Cdh2: (TS22, RNA in situ) PMID:14681479
- Cdh3: (TS22, RNA in situ) PMID:14681479
- Cdh5: (TS22, RNA in situ) PMID:14681479
- Cdh6: (TS22, RNA in situ) PMID:14681479
- Cdk1: (TS22, RNA in situ) PMID:14681479
- Cdk4: (TS22, RNA in situ) PMID:14681479
- Cdk5 (cyclin dependent kinase 5): (TS22, RNA in situ) PMID:14681479
- Cdkn1a: (TS22, RNA in situ) PMID:14681479
- Cdkn1b: (TS19, immunohistochemistry) PMID:26939755
- Cdkn1c: (TS22, RNA in situ) PMID:14681479
- Cenpt: (TS28, RT-PCR) PMID:15537664
- Cep83: (TS19, RT-PCR) PMID:22844512
- Cep83os: (TS19, RT-PCR) PMID:22844512
- Chrd (chordin): (TS22, RNA in situ) PMID:14681479
- Chrm4: (TS22, RNA in situ) PMID:14681479
- Cited2: (TS22, RNA in situ) PMID:14681479
- Cited4 (Cbp/p300-interacting transactivator, with Glu/Asp-rich carboxy-terminal domain, 4): (TS21, RNA in situ) PMID:12504852
- Clock: (TS22, RNA in situ) PMID:14681479
- Clu: (TS22, RNA in situ) PMID:14681479
- Clybl: (TS22, RNA in situ) PMID:14681479
- Cnbp: (TS20, RNA in situ)
- Cnih1: (TS22, RNA in situ) PMID:14681479
- Col18a1: (TS22, RNA in situ) PMID:14681479
- Col2a1: (TS19, RT-PCR) PMID:12606408; (TS19, RNA in situ) PMID:12606408
- Col4a1: (TS22, RNA in situ) PMID:14681479
- Col6a1: (TS28, immunohistochemistry) PMID:8853993; (TS22, RNA in situ) PMID:14681479; 1 more
- Col9a1: (TS19, RT-PCR) PMID:12606408
- Col9a3: (TS19, RNA in situ) PMID:12606408
- Copg1: (TS22, RNA in situ) PMID:14681479
- Cops2: (TS22, RNA in situ) PMID:14681479
- Cops5: (TS19, RNA in situ) PMID:15183309
- Cox4i1: (TS22, RNA in situ) PMID:14681479
- Cox6a1: (TS22, RNA in situ) PMID:14681479
- Cox6b2: (TS22, RNA in situ) PMID:14681479
- Cox7c: (TS22, RNA in situ) PMID:14681479
- Coxfa4: (TS22, RNA in situ) PMID:14681479
- Cpd: (TS22, RNA in situ) PMID:14681479
- Cpt1a: (TS22, RNA in situ) PMID:14681479
- Cpt2: (TS22, RNA in situ) PMID:14681479
- Cpxm1: (TS22, RNA in situ) PMID:14681479
- Crat: (TS22, RNA in situ) PMID:14681479
- Cripto: (TS19, RT-PCR) PMID:22396454; (TS19, RT-PCR) PMID:23034635; 1 more
- Crls1: (TS22, RNA in situ) PMID:14681479
- Csl: (TS22, RNA in situ) PMID:14681479
- Csnk2a2: (TS22, RNA in situ) PMID:14681479
- Csrp1: (TS22, RNA in situ) PMID:14681479
- Csrp3: (TS19, RNA in situ) PMID:11044607
- Cst3: (TS19, RT-PCR) PMID:9826679; (TS19, RNA in situ) PMID:11044607
- Cst8: (TS19, RT-PCR) PMID:9826679
- Cst9: (TS19, RNA in situ) PMID:10707901; (TS20, RT-PCR) PMID:22496664; 1 more
- Ctnna1: (TS22, RNA in situ) PMID:14681479
- Ctnna2: (TS22, RNA in situ) PMID:14681479
- Ctnnb1: (TS19, immunohistochemistry) PMID:34301885; (TS22, RNA in situ) PMID:14681479
- Ctps2: (TS22, RNA in situ) PMID:14681479
- Ctsa: (TS22, RNA in situ) PMID:14681479
- Cxcl1 (C-X-C motif chemokine ligand 1): (TS19, RT-PCR) PMID:20969841
- Cxcl12: (TS22, RNA in situ) PMID:14681479
- Cxcr4: (TS19, RT-PCR) PMID:20969841
- Cyp11a1: (TS19, RT-PCR) PMID:21654186; (TS19, RNA in situ) PMID:15581876; 1 more
- Cyp17a1: (TS23, RT-PCR) PMID:7958412; (TS26, RT-PCR) PMID:7958412; 2 more
- Cyp19a1: (TS19, RT-PCR) PMID:7958412; (TS21, RT-PCR) PMID:7958412; 4 more
- Cyp26b1: (TS19, RNA in situ) PMID:19618468; (TS19, RNA in situ) PMID:16461896; 2 more
- D630039A03Rik (RIKEN cDNA D630039A03 gene): (TS19, RT-PCR) PMID:22844512
- Dab1: (TS22, RNA in situ) PMID:14681479
- Dap3: (TS25, RNA in situ) PMID:11017876
- Dars1: (TS22, RNA in situ) PMID:14681479
- Dars2: (TS22, RNA in situ) PMID:14681479
- Dazl: (TS19, RT-PCR) PMID:9588208; (TS19, RT-PCR) PMID:10951504; 1 more
- Dclk1: (TS19, RT-PCR) PMID:19864314
- Ddit4: (TS19, RNA in situ) PMID:22797524
- Ddit4l: (TS22, RT-PCR) PMID:22797524; (TS20, RT-PCR) PMID:22797524
- Ddost (dolichyl-di-phosphooligosaccharide-protein glycotransferase): (TS22, RNA in situ) PMID:14681479
- Ddx3x (DEAD box helicase 3, X-linked): (TS19, RT-PCR) PMID:16728723
- Ddx3y: (TS19, RT-PCR) PMID:16728723
- Ddx4: (TS19, western) PMID:30951587; (TS19, western) PMID:7991615; 2 more
- Ddx5: (TS22, RNA in situ) PMID:14681479
- Defb19: (TS20, RT-PCR) PMID:22496664
- Dgat1 (diacylglycerol O-acyltransferase 1): (TS22, RNA in situ) PMID:14681479
- Dgat2: (TS22, RNA in situ) PMID:14681479
- Dhh: (TS20, RT-PCR) PMID:22496664; (TS19, RT-PCR) PMID:21654186; 1 more
- Dixdc1: (TS20, RNA in situ) PMID:16378754; (TS22, RNA in situ) PMID:16378754
- Dkk1: (TS20, RNA in situ) PMID:17610272; (TS19, RNA in situ) PMID:21654186
- Dlat: (TS22, RNA in situ) PMID:14681479
- Dld: (TS22, RNA in situ) PMID:14681479
- Dlk1 (delta like non-canonical Notch ligand 1): (TS19, RNA in situ) PMID:11044607
- Dlst: (TS22, RNA in situ) PMID:14681479
- Dmd: (TS20, RNA in situ) PMID:7987307
- Dmrt1 (doublesex and mab-3 related transcription factor 1): (TS19, RNA in situ) PMID:10604464; (TS19, RNA in situ) PMID:10640721
- Dmrt2: (TS19, RT-PCR) PMID:12609607
- Dmrt3: (TS19, RT-PCR) PMID:12609607
- Dmrta1: (TS19, RNA in situ) PMID:12609607; (TS19, RT-PCR) PMID:12609607
- Dmrta2: (TS19, RT-PCR) PMID:25082981; (TS19, RT-PCR) PMID:12609607
- Dmrtc1b: (TS19, RT-PCR) PMID:16488114
- Dmrtc1c1: (TS19, RT-PCR) PMID:22844512
- Dmrtc2: (TS19, RT-PCR) PMID:12609607
- Dnajc16: (TS22, RNA in situ) PMID:14681479
- Dnd1 (DND microRNA-mediated repression inhibitor 1): (TS19, RNA in situ) PMID:15902260
- Dnmt3l (DNA methyltransferase 3-like): (TS22, RNA in situ) PMID:14681479
- Dpep1: (TS28, RT-PCR) PMID:15537664
- Dpep3: (TS28, RT-PCR) PMID:15537664
- Dpf2: (TS22, RNA in situ) PMID:14681479
- Dpm1: (TS22, RNA in situ) PMID:14681479
- Dppa5a: (TS20, RNA in situ) PMID:16166252
- Drg1: (TS22, RNA in situ) PMID:14681479
- Dsp: (TS19, RT-PCR) PMID:35119382
- Dtx1: (TS22, RNA in situ) PMID:14681479; (TS22, RNA in situ) PMID:17953485
- Dtymk: (TS22, RNA in situ) PMID:14681479
- Dusp1: (TS22, RNA in situ) PMID:14681479
- Dusp16: (TS22, RNA in situ) PMID:14681479
- Dusp22: (TS22, RNA in situ) PMID:14681479
- Dusp7: (TS22, RNA in situ) PMID:14681479
- Dusp9: (TS22, RNA in situ) PMID:14681479
- E2f6: (TS22, RNA in situ) PMID:14681479
- Echs1: (TS22, RNA in situ) PMID:14681479
- Edc4: (TS28, RT-PCR) PMID:15537664
- Efna1: (TS22, RNA in situ) PMID:14681479
- Efna5 (ephrin A5): (TS22, RNA in situ) PMID:14681479
- Efnb1: (TS22, RNA in situ) PMID:14681479
- Egfl6: (TS19, RT-PCR) PMID:22844512
- Elf4: (TS22, RNA in situ) PMID:14681479
- Elk3: (TS22, RNA in situ) PMID:14681479
- Elmo3: (TS28, RT-PCR) PMID:15537664
- Elovl5: (TS22, RNA in situ) PMID:14681479
- Elovl6: (TS22, RNA in situ) PMID:14681479
- Emg1: (TS19, RNA in situ) PMID:20858271
- Emx2: (TS19, RNA in situ) PMID:10960788; (TS19, RNA in situ) PMID:9453363; 1 more
- Enc1: (TS22, RNA in situ) PMID:14681479
- Enkd1: (TS28, RT-PCR) PMID:15537664
- Eno1: (TS22, RNA in situ) PMID:14681479; (TS19, RNA in situ) PMID:11044607
- Eno3: (TS22, RNA in situ) PMID:14681479
- Enoph1: (TS22, RNA in situ) PMID:14681479
- Enpp2: (TS22, RNA in situ) PMID:14681479
- Epcam: (TS22, RNA in situ) PMID:14681479
- Epha4: (TS23, RNA in situ) PMID:7609620
- Erg: (TS22, RNA in situ) PMID:14681479
- Erh: (TS22, RNA in situ) PMID:14681479
- Esco1: (TS22, RNA in situ) PMID:14681479
- Esco2: (TS22, RNA in situ) PMID:14681479
- Espl1: (TS22, RNA in situ) PMID:14681479
- Esr1: (TS22, RNA in situ) PMID:14681479; (TS21, RNA in situ) PMID:9256346; 1 more
- Esrp2: (TS28, RT-PCR) PMID:15537664
- Esrrb: (TS20, RT-PCR) PMID:15003627; (TS19, RT-PCR) PMID:15003627
- Etl4: (TS19, knock-in reporter) PMID:9706697
- Etnk2: (TS19, RNA in situ) PMID:15161093
- Ets1: (TS22, RNA in situ) PMID:14681479
- Etv6: (TS22, RNA in situ) PMID:14681479
- Evx1: (TS19, RNA in situ) PMID:7579515
- Evx2: (TS19, RNA in situ) PMID:7579515; (TS19, RT-PCR) PMID:21637793
- Ext1: (TS22, RNA in situ) PMID:14681479
- Fabp3: (TS22, RNA in situ) PMID:14681479
- Fads1: (TS22, RNA in situ) PMID:14681479
- Fads2: (TS22, RNA in situ) PMID:14681479
- Fah: (TS22, RNA in situ) PMID:14681479
- Fam114a2: (TS22, RNA in situ) PMID:14681479
- Fanca (Fanconi anemia, complementation group A): (TS19, RT-PCR) PMID:10951504
- Fancc: (TS19, RT-PCR) PMID:10951504
- Fancg: (TS19, RT-PCR) PMID:10951504
- Fars2: (TS22, RNA in situ) PMID:14681479
- Farsb: (TS22, RNA in situ) PMID:14681479
- Fasn: (TS22, RNA in situ) PMID:14681479
- Fbln2: (TS19, RNA in situ) PMID:19864314
- Fbxl8: (TS28, RT-PCR) PMID:15537664
- Fbxl9: (TS28, RT-PCR) PMID:15537664
- Fdps: (TS22, RNA in situ) PMID:14681479
- Fgf2: (TS22, RNA in situ) PMID:14681479
- Fgf9: (TS19, RT-PCR) PMID:19549635; (TS19, RT-PCR) PMID:20833365; 3 more
- Fgfr2 (fibroblast growth factor receptor 2): (TS22, RNA in situ) PMID:14681479
- Fh1: (TS22, RNA in situ) PMID:14681479
- Fkbp3: (TS22, RNA in situ) PMID:14681479
- Fmn1: (TS20, RNase protection) PMID:7517224; (TS21, RNase protection) PMID:7517224
- Fn1: (TS19, immunohistochemistry) PMID:9810706
- Foxi1: (TS22, RNA in situ) PMID:14681479
- Foxj2: (TS22, RNA in situ) PMID:14681479
- Foxl2: (TS21, immunohistochemistry) PMID:22496664; (TS19, RT-PCR) PMID:22844512; 5 more
- Fst: (TS22, RNA in situ) PMID:14550793; (TS21, RNA in situ) PMID:7821227; 6 more
- Fth1: (TS19, RNA in situ) PMID:11044607
- Fubp1: (TS19, RNA in situ) PMID:11044607
- Fuca1: (TS22, RNA in situ) PMID:14681479
- Fut4: (TS19, immunohistochemistry) PMID:6113181
- Fyn: (TS22, RNA in situ) PMID:14681479
- Fzd2: (TS22, RNA in situ) PMID:17953485; (TS22, RNA in situ) PMID:14681479
- Fzd3: (TS22, RNA in situ) PMID:14681479
- G3bp1: (TS22, RNA in situ) PMID:14681479
- G6pc3: (TS22, RNA in situ) PMID:14681479
- Gabpa: (TS22, RNA in situ) PMID:14681479
- Gadd45g: (TS19, RT-PCR) PMID:23516551; (TS22, RNA in situ) PMID:14681479
- Galk2: (TS22, RNA in situ) PMID:14681479
- Ganab: (TS22, RNA in situ) PMID:14681479
- Gapdh: (TS22, RNA in situ) PMID:14681479
- Gas1: (TS22, RNA in situ) PMID:11356029; (TS22, RNA in situ) PMID:14681479
- Gata2: (TS19, RNA in situ) PMID:11804789
- Gata4: (TS19, RNA in situ) PMID:18391535; (TS19, immunohistochemistry) PMID:21385577; 5 more
- Gata6: (TS20, immunohistochemistry) PMID:14516673
- Gatm: (TS25, RT-PCR) PMID:12671064
- Gbx2: (TS21, RNA in situ) PMID:8601031
- Gcat: (TS22, RNA in situ) PMID:14681479
- Gcna: (TS19, immunohistochemistry) PMID:12629678; (TS19, immunohistochemistry) PMID:8200475; 1 more
- Gdi2: (TS22, RNA in situ) PMID:14681479
- Gdnf: (TS19, RT-PCR) PMID:19864314
- Gfod2: (TS28, RT-PCR) PMID:15537664
- Ghitm: (TS22, RNA in situ) PMID:14681479
- Gja1: (TS22, RNA in situ) PMID:14681479; (TS19, immunohistochemistry) PMID:11596006; 1 more
- Gjb2: (TS22, RNA in situ) PMID:14681479
- Gli1: (TS21, RNA in situ) PMID:24370450
- Gli3: (TS28, northern) PMID:1289066
- Glrx2: (TS22, RNA in situ) PMID:14681479
- Gm20186 (predicted gene, 20186): (TS22, RNA in situ) PMID:14681479
- Gm43672: (TS19, RT-PCR) PMID:22844512
- Gmps: (TS22, RNA in situ) PMID:14681479
- Gnai2: (TS22, RNA in situ) PMID:14681479
- Gnb1: (TS19, RNA in situ) PMID:11044607
- Gng13: (TS19, RNA in situ) PMID:17497668; (TS19, RT-PCR) PMID:17497668
- Gnpat: (TS22, RNA in situ) PMID:14681479
- Golga2: (TS19, RNA in situ) PMID:11044607
- Golga4: (TS22, RNA in situ) PMID:14681479
- Got1: (TS22, RNA in situ) PMID:14681479
- Gpam: (TS22, RNA in situ) PMID:14681479
- Gpc6: (TS21, RNA in situ) PMID:10480909
- Gpx3: (TS22, RNA in situ) PMID:14681479
- Gpx4: (TS21, RNA in situ) PMID:16458079; (TS22, RNA in situ) PMID:14681479; 1 more
- Gpx6: (TS22, RNA in situ) PMID:14681479
- Grhpr: (TS22, RNA in situ) PMID:14681479
- Grik3: (TS19, RT-PCR) PMID:22844512
- Grn: (TS19, RNA in situ) PMID:11044607
- Gsta4: (TS22, RNA in situ) PMID:14681479
- Gstm1: (TS22, RNA in situ) PMID:14681479
- Gstm2: (TS22, RNA in situ) PMID:14681479
- Gstm4: (TS22, RNA in situ) PMID:14681479
- Gstm6: (TS19, RNA in situ) PMID:19098141; (TS19, RT-PCR) PMID:19098141
- Gstm7: (TS22, RNA in situ) PMID:14681479
- Gsto2 (glutathione S-transferase omega 2): (TS22, RNA in situ) PMID:14681479
- Gtf2e1: (TS22, RNA in situ) PMID:14681479
- Gucy1a1 (guanylate cyclase 1, soluble, alpha 1): (TS22, RNA in situ) PMID:14681479
- Gucy1b1 (guanylate cyclase 1, soluble, beta 1): (TS22, RNA in situ) PMID:14681479
- Gys1: (TS22, RNA in situ) PMID:14681479
- H1f10: (TS21, immunohistochemistry) PMID:28766996
- H2bc4: (TS22, RNA in situ) PMID:14681479
- Hadh: (TS22, RNA in situ) PMID:14681479
- Hadha: (TS22, RNA in situ) PMID:14681479
- Hagh: (TS22, RNA in situ) PMID:14681479
- Hars1: (TS22, RNA in situ) PMID:14681479
- Havcr1: (TS20, RT-PCR) PMID:24316337
- Havcr2: (TS20, RT-PCR) PMID:24316337
- Hdac1: (TS21, RNA in situ) PMID:20979029
- Helz2: (TS22, RNA in situ) PMID:14681479
- Hgd: (TS22, RNA in situ) PMID:14681479
- Hgf: (TS19, immunohistochemistry) PMID:12351166; (TS19, northern) PMID:12351166
- Hipk2: (TS22, RNA in situ) PMID:14681479
- Hlx: (TS19, RNA in situ) PMID:11044607
- Hmbs: (TS22, RNA in situ) PMID:14681479
- Hmgcs1: (TS22, RNA in situ) PMID:14681479
- Hmgcs2: (TS19, RNA in situ)
- Hmox1: (TS19, immunohistochemistry) PMID:40468068; (TS22, RNA in situ) PMID:14681479
- Hnrnpdl: (TS22, RNA in situ) PMID:14681479
- Homer1: (TS22, RNA in situ) PMID:14681479
- Hotair: (TS19, RNA in situ) PMID:21637793; (TS20, RNA in situ) PMID:21637793; 1 more
- Hoxb7: (TS28, northern) PMID:1983116
- Hoxb8: (TS19, RT-PCR) PMID:29973370
- Hoxc6: (TS20, RNA in situ) PMID:2458223
- Hoxd10: (TS19, RT-PCR) PMID:21637793; (TS20, RNA in situ) PMID:2569970
- Hoxd11: (TS19, RT-PCR) PMID:21637793; (TS20, RNA in situ) PMID:1685889
- Hoxd12: (TS19, RT-PCR) PMID:21637793; (TS20, RNA in situ) PMID:1685889
- Hoxd13: (TS19, RT-PCR) PMID:21637793
- Hoxd4: (TS20, RNA in situ) PMID:1685889; (TS20, RNA in situ) PMID:1982431
- Hoxd8: (TS19, RT-PCR) PMID:21637793; (TS22, RNA in situ) PMID:14681479
- Hoxd9: (TS20, RNA in situ) PMID:2569970; (TS20, RNA in situ) PMID:1685889; 1 more
- Hpgds: (TS19, RNA in situ) PMID:21887724; (TS22, RNA in situ) PMID:14681479; 1 more
- Hprt1: (TS22, RNA in situ) PMID:14681479
- Hs6st1: (TS22, RNA in situ) PMID:15499561; (TS22, RNA in situ) PMID:14681479
- Hs6st2: (TS22, RNA in situ) PMID:15499561
- Hs6st3: (TS22, RNA in situ) PMID:15499561
- Hsd11b1 (hydroxysteroid 11-beta dehydrogenase 1): (TS22, RNA in situ) PMID:14681479
- Hsd11b2 (hydroxysteroid 11-beta dehydrogenase 2): (TS28, RT-PCR) PMID:15537664
- Hsd17b12: (TS22, RNA in situ) PMID:14681479
- Hsd3b1 (hydroxy-delta-5-steroid dehydrogenase, 3 beta- and steroid delta-isomerase 1): (TS19, RT-PCR) PMID:9303351; (TS20, RT-PCR) PMID:22496664; 4 more
- Hsf2bp: (TS22, RNA in situ) PMID:14681479
- Hspg2: (TS20, immunohistochemistry) PMID:12122449
- Iars2: (TS22, RNA in situ) PMID:14681479
- Id1: (TS19, RNA in situ) PMID:11044607
- Ide: (TS22, RNA in situ) PMID:14681479
- Idh1: (TS22, RNA in situ) PMID:14681479
- Idh3a: (TS22, RNA in situ) PMID:14681479
- Idh3g (isocitrate dehydrogenase 3 (NAD+), gamma): (TS22, RNA in situ) PMID:14681479
- Idi1: (TS22, RNA in situ) PMID:14681479
- Ifit1: (TS22, RNA in situ) PMID:14681479
- Ifnar1: (TS22, RNA in situ) PMID:14681479
- Ifngr2: (TS22, RNA in situ) PMID:14681479
- Igf1: (TS19, RT-PCR) PMID:14568566
- Igf2 (insulin-like growth factor 2): (TS22, RNA in situ) PMID:11044607
- Igf2r: (TS25, RNA in situ) PMID:1319896
- Igfbp3: (TS22, RNA in situ) PMID:11044607
- Impa2: (TS22, RNA in situ) PMID:14681479
- Inha (inhibin alpha): (TS21, RNA in situ) PMID:7821227; (TS20, RNA in situ) PMID:7821227
- Inhba: (TS21, RNA in situ) PMID:7821227; (TS20, RNA in situ) PMID:7821227
- Inhbb: (TS20, RNA in situ) PMID:7821227; (TS21, RNA in situ) PMID:7821227
- Insyn2b: (TS19, RT-PCR) PMID:22844512
- Ipo5: (TS19, immunohistochemistry) PMID:17654710
- Irx2: (TS22, RNA in situ) PMID:14681479
- Irx3: (TS19, RT-PCR) PMID:21654186; (TS21, RNA in situ) PMID:11520674; 1 more
- Irx5: (TS21, RNA in situ) PMID:11520674; (TS19, RNA in situ) PMID:11520674
- Itga3: (TS22, RNA in situ) PMID:14681479
- Itga4: (TS20, RNA in situ) PMID:8522070; (TS23, RNA in situ) PMID:8522070
- Itga6: (TS20, RNA in situ) PMID:8573717
- Jade3 (jade family PHD finger 3): (TS22, RNA in situ) PMID:14681479
- Jam2: (TS22, RNA in situ) PMID:14681479
- Jarid2: (TS22, RNA in situ) PMID:14681479
- Jun: (TS22, RNA in situ) PMID:14681479
- Jund: (TS22, RNA in situ) PMID:14681479
- Kcnh2: (TS21, RNA in situ) PMID:14643686
- Kcnq1: (TS20, RT-PCR) PMID:9799609
- Kdm1b: (TS22, RNA in situ) PMID:14681479
- Kdm3a: (TS19, immunohistochemistry) PMID:40468068
- Kdr: (TS19, RNA in situ) PMID:15581876
- Khsrp: (TS19, RNA in situ) PMID:11044607
- Kif15: (TS22, RNA in situ) PMID:14681479
- Kif18a: (TS20, RT-PCR) PMID:25824710
- Kif1b: (TS19, RNA in situ) PMID:11044607
- Kif5b: (TS22, RNA in situ) PMID:14681479
- Kit: (TS19, RT-PCR) PMID:20969841; (TS19, RT-PCR) PMID:9058795
- Kitl: (TS19, RT-PCR) PMID:20969841; (TS21, RNA in situ) PMID:1714375; 1 more
- Kiz: (TS19, RNA in situ) PMID:18423593
- Kmt2c: (TS19, RT-PCR) PMID:16459028; (TS19, RNA in situ) PMID:16459028; 1 more
- Kpna2: (TS22, RNA in situ) PMID:14681479
- Kpnb1: (TS19, immunohistochemistry) PMID:17654710
- Krt18: (TS19, immunohistochemistry) PMID:9810706
- Krt19: (TS19, immunohistochemistry) PMID:9810706
- Krt8: (TS19, immunohistochemistry) PMID:9810706; (TS19, RNA in situ) PMID:9810706
- L3mbtl1: (TS22, RNA in situ) PMID:14681479
- Lama1: (TS19, immunohistochemistry) PMID:9808783
- Lancl1 (LanC (bacterial lantibiotic synthetase component C)-like 1): (TS22, RNA in situ) PMID:14681479
- Lap3: (TS22, RNA in situ) PMID:14681479
- Lars1 (leucyl-tRNA synthetase 1): (TS22, RNA in situ) PMID:14681479
- Lars2: (TS19, RT-PCR) PMID:41255714
- Lbx2: (TS19, RNA in situ) PMID:10473138
- Lcat: (TS28, RT-PCR) PMID:15537664
- Ldha: (TS22, RNA in situ) PMID:14681479
- Lef1: (TS19, immunohistochemistry) PMID:36862551; (TS22, RNA in situ) PMID:14681479
- Lefty1: (TS19, RT-PCR) PMID:22396454; (TS19, RT-PCR) PMID:23034635
- Lefty2: (TS19, RT-PCR) PMID:22396454; (TS19, RT-PCR) PMID:23034635

Structure: gonad
Identifier: EMAPA:17383
Parent terms: part of reproductive system
Child terms with annotated genes: primordial germ cell of gonad (61); coelomic epithelium of gonad (8); gonadal mesenchyme (22); ovary (4814); testis (6597); gonad germinal epithelium (3); germ cell of gonad (2044)
